Prostate_Chambers09_47genes
Homo sapiens, GeneSigDB

SUPP. TABLE V.   A list of probes altered in primary epithelial cells after 15 ?M IB treatment over 24 h (47 probes). The probes have been sorted into functional groups according to the gene ontology database.  When a probe has more than one function it has been placed in the category that it is most widely known for.  Fold change shown represents the mean gene expression ratio calculated using the PM-only model on normalised arrays in dChip between epithelial cells treated with IB and cells treated with equal amounts of vehicle DMSO. Positive values represent up-regulation and negative values represent down-regulation following IB treatment.

Tissue: Prostate
Study organism: Human
Platform: affy_U133Plus2
Source paper: PMID 19489030, SuppTable51

Genes (35):
- AKR1C2 (aldo-keto reductase family 1 member C2)
- CCNB1 (cyclin B1)
- DDIT4 (DNA damage inducible transcript 4)
- ASPH (aspartate beta-hydroxylase)
- SLC7A11 (solute carrier family 7 member 11)
- TXNRD1 (thioredoxin reductase 1)
- RPL22L1 (ribosomal protein L22 like 1)
- TRIM16 (tripartite motif containing 16)
- NQO1 (NAD(P)H quinone dehydrogenase 1)
- CDKN3 (cyclin dependent kinase inhibitor 3)
- TOP2A (DNA topoisomerase II alpha)
- FTH1 (ferritin heavy chain 1)
- KIF23 (kinesin family member 23)
- GCLC (glutamate-cysteine ligase catalytic subunit)
- SCRT2 (scratch family transcriptional repressor 2)
- FTL (ferritin light chain)
- JDP2 (Jun dimerization protein 2)
- HSP90B1 (heat shock protein 90 beta family member 1)
- BIRC5 (baculoviral IAP repeat containing 5)
- GTSE1 (G2 and S-phase expressed 1)
- TFRC (transferrin receptor)
- PPIF (peptidylprolyl isomerase F)
- PDIA6 (protein disulfide isomerase family A member 6)
- HDLBP (high density lipoprotein binding protein)
- SKA2 (spindle and kinetochore associated complex subunit 2)
- KIF20A (kinesin family member 20A)
- RBMX (RNA binding motif protein X-linked)
- PTGR1 (prostaglandin reductase 1)
- SQSTM1 (sequestosome 1)
- MAP2 (microtubule associated protein 2)
- VIM (vimentin)
- GLS (glutaminase)
- AKR1C1 (aldo-keto reductase family 1 member C1)
- RACGAP1 (Rac GTPase activating protein 1)
- IFITM1 (interferon induced transmembrane protein 1)
